alphav-beta3 integrin-PKCalpha complex
Gallus gallus, Gene Ontology annotations

A protein complex that consists of an alphav-beta3 integrin complex bound to protein kinase C alpha.

Identifier: GO:0035866
Synonyms: alphav-beta3 integrin-PKCa complex; alphav-beta3 integrin-protein kinase C alpha complex
Parent terms: is a plasma membrane protein complex
Aspect: cellular component
Evidence codes: IEA electronic annotation

Genes annotated directly (1):
- ITGB3 (integrin subunit beta 3): part of, IEA
